5S ribosomal RNAs (RNA5S)
Homo sapiens, HGNC gene groups

The 5S ribosomal RNA (5S rRNA) is an approximately 120 nucleotide-long ribosomal RNA molecule with a mass of 40 kDa. It is a structural and functional component of the large subunit of the ribosome in all domains of life (bacteria, archaea, and eukaryotes), with the exception of mitochondrial ribosomes of fungi and animals. The designation 5S refers to the molecule's sedimentation velocity in an ultracentrifuge, which is measured in Svedberg units (S). References: PMID:18025267.

Identifier: HGNC group 1380
Parent terms: subgroup of Cytoplasmic ribosomal RNAs

Members (17):
RNA5S1 RNA5S10 RNA5S11 RNA5S12 RNA5S13 RNA5S14 RNA5S15 RNA5S16 RNA5S17 RNA5S2 RNA5S3 RNA5S4 RNA5S5 RNA5S6 RNA5S7 RNA5S8 RNA5S9
